Phenotype: increased myeloid cell number
Species: Mus musculus
Database: Mouse Genome Informatics, Mammalian Phenotype annotations of single-gene genotypes
Description: greater than the expected number of cells of the myeloid lineage
Identifier: MP:0013663
Parent terms: is a increased hematopoietic cell number; is a abnormal myeloid cell number
Child terms with annotated genes: reticulocytosis (87); increased erythrocyte cell number (130); thrombocytosis (130); myeloid hyperplasia (34); increased erythroblast number (25); increased myeloid cell number in bone marrow (4)
Further genes annotated only to more specific terms: 347

Genes whose perturbation gives this phenotype (15):
- Cbfb (core binding factor beta): Cbfb<tm6Ppl>/Cbfb<+> PMID:28819283
- Ccdc88b (coiled-coil domain containing 88B): Ccdc88b<m1Pgrs>/Ccdc88b<m1Pgrs> PMID:25403443
- Chordc1 (cysteine and histidine rich domain containing 1): Chordc1<tm1Mbra>/Chordc1<+> PMID:25678499
- Fam76b (family with sequence similarity 76, member B): Fam76b<Gt(IST14004H1)Tigm>/Fam76b<Gt(IST14004H1)Tigm> PMID:37643469
- Kras (Kras proto-oncogene, GTPase): Kras<tm4.1Bbd>/Kras<tm4.1Bbd> PMID:25359213
- Lrba (LPS-responsive beige-like anchor): Lrba<Gt(OST69142)Lex>/Lrba<Gt(OST69142)Lex> PMID:27824136
- Macroh2a1 (macroH2A.1 histone): Macroh2a1<tm1.1Oxbo>/Macroh2a1<tm1.1Oxbo> PMID:31439048
- Raph1 (Ras association (RalGDS/AF-6) and pleckstrin homology domains 1): Raph1<tm1.2Fbg>/Raph1<tm1.2Fbg> PMID:27045955
- Rnf20 (ring finger protein 20): Rnf20<Gt(RRJ249)Byg>/Rnf20<+> PMID:26854224
- Sesn1 (sestrin 1): Sesn1<tm1a(EUCOMM)Wtsi>/Sesn1<tm1a(EUCOMM)Wtsi> PMID:28114291
- Sting1 (stimulator of interferon response cGAMP interactor 1): Sting1<em1Jmin>/Sting1<+> PMID:28951494
- Tnfaip3 (tumor necrosis factor, alpha-induced protein 3): Tnfaip3<tm1.1Gho>/Tnfaip3<tm1.1Gho> PMID:24878851
- Tusc2 (tumor suppressor 2, mitochondrial calcium regulator): Tusc2<tm1Avi>/Tusc2<tm1Avi> PMID:28351997
- Zc3h12c (zinc finger CCCH type containing 12C): Zc3h12c<tm2d(EUCOMM)Hmgu>/Zc3h12c<tm2d(EUCOMM)Hmgu> PMID:31126966
- Zfand2b (zinc finger, AN1 type domain 2B): Zfand2b<tm1Otin>/Zfand2b<tm1Otin> PMID:26692333
